Organism: Homo sapiens
Source: Enrichr library CellMarker Augmented 2021
Set type: marker genes of a cell type
Resource: http://biocc.hrbmu.edu.cn/CellMarker/

Genes (98):
ADAMTS12, ADAMTSL1, ADCY6, AMOTL2, ANGPTL2, ANTXR1, BGN, C1QTNF5, CALD1, CCDC80, CDH11, CHST3, CLDN18, COL12A1, COL14A1, COL16A1, COL1A1, COL1A2, COL3A1, COL4A1, COL4A2, COL5A1, COL5A2, COL6A1, DCN,
DDR2, DOCK1, EDNRA, EFEMP1, EGFR, ENAH, EPYC, FAM114A1, FAP, FAT1, FAT4, FBLN1, FBLN2, FBN1, FBXL7, FERMT2, FIBIN, FKBP10, FKBP9, FMOD, FN1, FNDC1, FSTL1, GJA1, GNG12,
GPX8, HMCN1, HSPG2, HTRA1, IGFBP5, ISLR, KANK2, LAMA4, LAMB1, LAMB2, LAMC1, LMOD1, LOX, LRIG3, LUM, MMP2, MPDZ, MXRA5, NFATC4, PALLD, PARD3B, PARVA, PCDH18, PHLDB1, PLS3,
POSTN, PRRX1, PTPN21, PTPRG, PXDN, RBFOX2, RND3, SCARA3, SH3D19, SNAI2, SRPX2, SULF1, SVEP1, TANC1, TEAD1, THBS2, TIMP3, TJP1, TMEM47, TPM1, UACA, WWTR1, YAP1

Set: LGR5+ Stem cell:Small Intestine
